Organism: Homo sapiens
Source: HGNC gene groups

Members (3):
- MIR1-2
- MIR1-1
- MIR206

Gene group: MicroRNA MIR1/206 family
References: PMID:24719334.
Identifier: HGNC group 1696
Parent terms: subgroup of MicroRNAs (MIR)
